# HOXB1

Organism: Homo sapiens
Source: Harmonizome dataset JASPAR Predicted Human Transcription Factor Targets 2025
Set type: transcription factor
Association: target gene-transcription factor associations predicted using known transcription factor binding site motifs
Measurement: association by computational motif search

homeobox B1. This gene belongs to the homeobox family of genes. The homeobox genes encode a highly conserved family of transcription factors that play an important role in morphogenesis in all multicellular organisms. Mammals possess four similar homeobox gene clusters, HOXA, HOXB, HOXC and HOXD, located on different chromosomes, consisting of 9 to 11 genes arranged in tandem. This gene is one of several homeobox HOXB genes located in a cluster on chromosome 17. [provided by RefSeq, Jul 2008] (NCBI Entrez Gene Database, 3211)

Genes (1171):
AKAP17A, H4C15, PMEL, FYCO1, LIPI, FABP9, H3C7, OPN1MW3, TAAR8, ITGA10, DDI2, KNL1, TTC39C, PRR20E, MEF2C, API5, STATH, GOLGA8N, DMAC1, COPS2, PMF1-BGLAP, EMB, FGF12, GLMN, OR4L1,
RGS18, ZFAND2B, GALNTL6, GPR141, ZMPSTE24, OR2L5, OR8H2, NKAPD1, PP2D1, GABRA1, DOT1L, HTR3E, PTPRQ, CELF5, GLYAT, PDK4, GOLGA8T, GOLGA8H, GOLGA8J, FAM177B, TMEM225B, POSTN, OR4K14, OR56A4, KLRC2,
ZNF701, GMNN, ETFRF1, DNAI7, OR5L1, GRID2, KIF2B, FAM47E-STBD1, OR8U1, SSU72L6, OR4C6, FAABTP, PRKG1, SLC9A4, ASB11, DLX1, RBM33-DT, PCDHGA12, OR1L3, NPIPB12, CD163, MS4A6E, FSTL5, H2AC11, NPIPB11,
KRT24, CTLA4, TAAR9, AGR3, EVI5, HECA, TRPS1, ABCB1, SMARCAD1, SPC25, TMEM178A, SLC38A1, CAPN7, NPFFR2, BUB1B-PAK6, ANKUB1, OR10A7, SLC39A13-AS1, CASP1, TBL1X, SERF1A, SERF1B, SULT1B1, TRAFD1, CST8,
NKAPL, PPP1R3A, OR1Q1, GMNC, RFPL4AL1, RFPL4A, EPYC, ADH7, JAK2, DSG4, ZNF410, GIMD1, MRPL15, PPP1R12B, GSTA5, APOOL, OR4K5, CYLC2, HTR3B, CLEC2D, PCDHA10, MRPS35, PGC, VAPB, UBN2,
DLC1, TIPARP, OR5T3, PIH1D2, OR52N4, PFDN4, PLA1A, MRNIP, DORIP1, IL2, PCDHA9, SLC38A11, H2BN1, ADGRL2, MMP12, SGK3, ZNF547, WDR76, MFAP1, GNG11, MRPL48, CERKL, PAQR3, ETNK1, OR4F17,
NIPSNAP3A, SAMD9L, IL15, MS4A1, ZNF705A, PITRM1, CSDE1, NDNF, MALRD1, SLC15A5, ERC2, CD200R1, PDE8B, LRRN3, AFF3, LIPK, SLC25A16, CRISP2, NPVF, CHCHD2, OR10K1, PRXL2A, OR4K17, CPNE2, EYS,
FGL1, YY2, SPRY1, ZMAT4, ERCC1, CDKL4, UBA3, SEMA3A, GRIA1, FMO4, PGAP1, SULT1E1, ZNF124, STARD3NL, TUSC3, ERI1, TRIM49D2, ZNF235, NUDCD1, TSPAN19, LRRIQ1, SLC38A9, CLCN5, CEACAM21, PLEKHA6,
HTR2A, MFN1, UNCX, MSX2, OOSP1, GJE1, IFNAR1, IMMP1L, MIURF, GARIN4, KRTAP4-8, FCER1A, ABCG1, PRKG2, MAPK6, TPBG, TRIM64, STRADB, TEX47, DTHD1, KCNMB3, SPRYD4, METTL2B, LYRM7, COL4A2,
HEY2, ZFHX4, CHGA, ITGBL1, FNDC7, OR2T11, RNASE7, OR6Y1, THYN1, MIPEP, CD200R1L, PDE6C, PCDHB8, SPINK14, PNPLA8, CAMK2B, SSU72L5, THEMIS, GULP1, KBTBD2, IL22RA2, GRAMD2B, PRSS56, CLDN12, NEO1,
HNRNPA1L2, FAM240A, TMEM106A, OR8I2, ITFG2, CD9, ITPRID1, TRAPPC3L, SPTA1, OR10K2, PRPF38B, CRLF2, MEP1A, GABRG2, CNOT10, SLC25A46, OR52E5, RRAGB, PLA2G2E, CLEC17A, DNPEP, P2RY12, PMAIP1, CCDC179, OR10A4,
VLDLR, ZNF536, RNASE9, NBPF19, RIPOR1, CLEC7A, DMXL1, OR11H7, CCDC169-SOHLH2, L3MBTL1, STEAP2, RNF133, OR56B2, ENTHD1, CACNG8, TRIP4, PCLAF, TPX2, OR2L2, TRIM22, LYRM9, LDHB, ARHGEF9, PCDHB15, MCU,
SNRPN, MUC15, OR6F1, TMIGD1, P2RY13, DNM3, PCDHGB4, JCHAIN, NECAP1, GZMH, SLC11A2, MDFI, OR2A7, MAP3K19, OR14J1, KRTAP22-2, UGT2B28, HMSD, VPS13A, CRYGS, LY6S-AS1, PCDHB11, NMUR2, TAS2R9, UMPS,
PCDHA6, PCDHGB7, EYA4, OR9I1, CYP2C19, OR1A2, KLB, OR8B12, PAPOLG, ERMP1, ADAMTS13, FBN2, ARHGEF7, ALG10B, MGAT4A, HAO1, BTG4, HOATZ, SMIM30, PAGE5, A1CF, OPN5, SLC5A12, NOL6, MAGED2,
PCDHA7, SLAMF7, TBCA, GOLGA8Q, CALCRL, UTS2, ASPN, PPP1R11, PTPMT1, COPS3, BRIX1, KLHDC2, OR6M1, MMP10, PLGLB2, OR4P4, PIGT, TCEAL9, SHROOM3, OR5D3, WASHC4, SMIM17, SORBS2, TRDN, FIGN,
SNAP91, STARD5, COBLL1, ANGPTL1, OR2J1, OR51F1, UFM1, CEPT1, FAM47C, GARIN1B, HSD17B13, EHF, SPART, AQP9, DSG3, OR8D2, PCDHB6, TAS2R3, OR6C2, SLC14A2, FIBIN, FGF13, EPGN, COX7A2, CACYBP,
HBS1L, AKR1C1, SRY, IL5, SRSF8, SPMIP2, MRPL47, NDUFB5, SGCD, SDR9C7, SPINK5, ZNF17, RPL38, KCNRG, ADIG, COX16, TRIM15, GABRR3, LPL, RSPH10B2, KRT26, FAM177A1, VANGL2, TSPAN32, FCRLB,
LPAR4, MSRB3, ITGAV, WFDC10A, RBL1, ACSS3, PPFIBP1, DEFB105B, MLPH, PYROXD1, CLEC3B, GLYATL3, TNFAIP3, SCO1, OR8H3, ASB14, PEX7, MPV17L, SLCO1B3, ASB4, AGBL5, OR9K2, TUT7, GALNT17, ZBBX,
CCNG1, ADAM32, PCDHGC4, CLDN14, OR4M2B, CSNK2A2IP, SAP30BP, RECQL5, NME9, HSD17B2, ARHGEF10L, GOLGA1, DEFB130A, TBR1, DSCAM, RXFP2, MS4A3, OR2AP1, GPA33, CR2, NDUFA8, MAPRE2, CRYAB, CYSLTR1, NEUROD1,
PSMC2, LRRC19, MSS51, OR4K13, FAM50B, LARP1B, KRT20, OR5V1, CPA5, OR5L2, DUXB, OR2AE1, GSTA2, CANT1, GJA10, GABRR2, ADAM20, IQCJ, TMEM176B, OR5H6, CALHM6, QSER1, RIGI, PTP4A1, RBP3,
MYRFL, SERPINI2, ERCC6L, PCDHB14, RBM27, MCM3AP, STAM, SLITRK5, UQCRH, ADH6, BCAS2, ZNF2, NR2F2, CUBN, BCS1L, OR10AG1, GJA9, FXYD6-FXYD2, DYNC2H1, DSPP, PM20D2, OR51M1, RHOH, DBF4B, SMTN,
TRIM6-TRIM34, KLRC1, SLC31A2, REPIN1, MYH15, LHX2, MYO1A, PREX2, KRTAP21-3, FAM171B, COMMD4, FAM216A, MRO, ABCB5, ZBTB8A, BLID, AGPAT5, KRT23, PUS7L, TRAK2, OR4B1, OR52I1, OR8B8, SCN3A, MBD3L5,
RASAL2, HADH, CRNKL1, CTIF, CXXC4, LEKR1, ZSCAN4, HTR2B, ASCL3, SIDT1, ZNF608, TCEANC2, SEC23B, BICRAL, OR51V1, NAPG, SEC24D, PPP1R1C, OR6C4, CLPSL1, FRMPD4, ZRANB1, FOXC2, PROSER1, MYOM2,
BPIFB4, LEFTY1, TNFSF18, OR4D2, ARHGAP24, SCARB1, DDX3Y, ELMOD1, GUCY2D, TRPM8, VPS72, FUBP3, DCPS, OR8B3, ZBED3, METTL2A, SLC35G1, POU2F1, CATSPERB, ZNF195, HRNR, CLK4, ARPP21, THAP5, LY6G6F,
GPR183, ALDH1B1, CLCN3, IGSF6, RNF125, DUSP28, MTR, SMPD2, SNX12, COX7C, KPNA2, OR5AR1, SMR3A, SLC35C1, AASDHPPT, ACAD8, GLRA2, RTCA, FAM204A, LDHD, OR2L13, RXYLT1, CRISP3, NPAT, CABS1,
ATM, ZNF484, SELENOK, ABRACL, SFTA2, TSPAN33, DEFB130B, GNAO1, TAS2R7, NPHP1, CDC42EP3, COL28A1, SERPINB4, GGA1, SNX2, DUSP12, H4C7, MRPL54, KRTAP20-4, CCL23, ALAS2, DCD, C8B, OR4K1, COL4A6,
COL4A5, GLYCTK, NR3C1, LRRTM3, IL31RA, WDCP, VIM, NAT9, SLC38A12, SIGLEC16, WNT8B, SACK1B, SORBS3, QPCT, OR52K1, JHY, TRIM40, AKR1C4, TNPO1, DHRS9, RASSF6, TRIM49C, OCLN, WBP2NL, TMEM184C,
CCDC149, IFT27, TAAR2, CCDC152, TGFB1I1, DEFB103A, OR4F6, COG6, TRPC1, TAS2R13, OR9H1, ZNF624, UTY, PTPRU, DUXA, OR4F15, PCGF6, GFRA1, TRPA1, ABCA13, PIF1, ABCA9, HOXA4, IFI16, GHRHR,
RNF20, RPS8, PGAP4, RAB6C, AKR1E2, NTRK2, NOSTRIN, RIPOR2, ANKRD42-DT, REDIC1, TMPRSS4, GNE, SLMAP, TMPRSS15, RPA4, TTLL3, MSR1, ALMS1, NFAT5, FLG2, CD101, IDO2, TOR1AIP1, IFNE, NDEL1,
C6orf89, CNTNAP2, GJA8, OR7C2, TAFA2, DRC8, BBOX1, ABCA10, NECTIN3, PI3, ASB15, PODXL, METTL9, HEPACAM2, KDELR2, ZNF770, DIAPH2, OR10W1, CD40LG, OR6C3, KLHL41, DEFB108B, CEBPZOS, ADD3, FUNDC2,
BPIFC, CENPW, ZNF117, HLA-DQB2, HLA-DMB, SMU1, ERV3-1, NEBL, FANCC, SCYL2, CASQ2, TCEAL2, TBX5, ITGA2, SGMS2, PLEKHG7, RPS7, PCDH18, HIGD1B, CDKAL1, CTNNB1, OR5K2, FRMD4A, NLRP4, IL18R1,
OR52B4, PNKD, BIRC3, IRAK3, TMPRSS2, SENP5, BRMS1L, OR4K15, NYAP2, P2RY6, IL36RN, IL20RB, KNSTRN, MAGEB10, SLC10A5, OR8J3, ITM2B, HECTD2, TSLIG3B, OR5T1, OR1B1, EIF4EBP2, CD163L1, RALGPS2, ANKRD44,
XPOT, MACC1, FABP2, POLR3F, OR2G3, CUTC, MTFP1, DHX29, PRR32, KBTBD11, SGCA, FSHB, HMGB4, RIPPLY1, FBXO4, PPIG, TDRD15, IL33, SEC24C, BLK, SLC26A3, RFPL4B, CHRNA9, MMP27, LRRC69,
TEX50, SULF1, DRAM2, NAPEPLD, FBXO45, DEFB110, MYPN, MAGOHB, RPGRIP1L, IZUMO3, PABPC5, KRTAP6-2, IMPG1, PLN, F13B, GNG5, HOMER2, CDSN, MRRF, KRT28, ESCO2, TLR4, AMY2B, GALNT3, SPMIP3,
DDI1, SPACA7, ADAMTS15, CDC5L, GLRB, MAB21L2, IPO5, S100G, OPN3, TMEM126A, HJV, SAMSN1, CLEC4G, RFC3, KLRB1, CNTN1, GASK1A, FABP7, KRTAP21-1, AMOT, IST1, FES, OR4C3, IFI35, EVA1A,
EDA, PRB4, GLRX2, STK16, GLB1L, DHDH, OR4Q2, MYH4, OR5D16, TRMT11, PHF24, RARS1, ERMN, LYZL1, IFNG, MARCHF7, CASP10, ZNF268, LOC105378220, CYP2C9, SQOR, RGS21, OR2T7, WASHC3, GPHN,
TCIM, PCDHA11, KRTAP13-4, TDO2, WASH8P, RPL4, SPATA31E1, CELA2B, MANBAL, PRR27, CD300E, PKHD1, DEFB113, PHKA1, NCOR1, IL12B, DKK2, NCR2, SLC6A5, PRRG4, FANCL, ZNF677, DPYD, FBXW10, OSTN,
B3GALT5, SLITRK4, GYS2, CYLD, AKAP9, PTGR2, MROH2A, ARRDC3, SPIRE2, FAM81B, GOLGA6L22, GOLGA6L25, CRYM, TNFSF15, AGTR2, CTSS, MPP2, CCDC175, CTNNBL1, PTRH2, RNF10, OR5M8, TRIM59, RUSC2, MALT1,
ARMCX1, OR8A1, PCDHA8, TNFSF13B, PLSCR5, MYRIP, PRAMEF17, UBXN4, MYH10, RPN2, ROS1, TGM5, DDX60L, DEPTOR, SYK, RPTN, OR14K1, SLC25A2, SLC25A38, CWC22, OR4N5, NEU3, OR7A5, CR1, OR7C1,
ZNF267, MSL3B, LALBA, TAS2R16, OR8U3, PLEKHG1, COX10, ARHGEF12, ZFP14, RAB9A, ARHGAP19, OSTF1, NMRK1, GOLGA8S, GOLGA8F, TAF11L11, VSTM2A, GALNT15, FSD2, FANCD2, SUPT20HL1, ATP6V0A4, PLCB1, SASH3, TTPAL,
TRIM51G, MUC7, BMP4, HABP2, GOLGA6L4, MAGT1, AGAP4, FPGT-TNNI3K, H2BC4, MAP1LC3B2, FCRL5, ATL1, GALNT5, CCDC91, CXCR4, ITFG1, SSU72L3, CCDC61, CNTNAP4, ST3GAL6, HIP1R, OR2T33, RBMXL2, MYL2, M6PR,
TNFRSF19, MROH9, ZNF254, ASB12, TLR8, COX7B, PPP1R3C, ZNF765, DMTF1, OR2J3, ABCA6, PKN3, ZNF587B, OR5AS1, EVX1, BMX, OR10G4, TNIP3, GCG, CASP14, RHNO1, OR10R2, HSD17B12, DSG1, PIK3C3,
ALDH1L2, CLDN10, RDH12, RTRAF, INPP1, ZNF396, MARCHF2, H2BK1, PTPN22, OR5D13, OLR1, C5AR1, PM20D1, DNAJB6, STAP1, NUSAP1, OR5AL1, PPP1R21, NCOA7, GRIK5, OR8H1, MYO1B, GAS2, HAO2, CPA4,
OR5A2, ATP2A2, PLG, SPRR4, IL24, MNDA, ACSM3, SPAG5, ARHGAP33, ENAM, SDC2, BTN3A3, CREBRF, FDCSP, IFIT1B, PRAMEF9, VTA1, ETDB, UPRT, SIX3, GCLC, STAT1, NXF2B, GOLT1B, RECQL,
ARHGAP26, FIP1L1, MAB21L3, IFNA1, TBCE, KRT33A, AGR2, PLEKHM3, GLIS3, CCR6, IL18, SLC1A6, TUBGCP5, SUCNR1, THAP6, MTIF2, RCAN3, ANGPT2, GTF2I, UNC93A, OR5K4, OR4C15, HIF1AN, KLHL36, CRACR2A,
SYTL5, PCMTD2, ADAM21, SYNJ2BP, RNF150, SYNJ2BP-COX16, PELI2, CSF3, KRTAP4-1, FRMD6, ZNF30, C1QTNF1, HPCA, OR4D10, MRPS27, OR2W3, AMY1A, LARS2, ZSCAN5C, KCNJ16, KTN1, CLEC3A, CBLL1, OR5H14, TCN1,
RNF8, NMRAL1, AQP4, SREBF2, OR4E2, PLSCR2, MLLT3, SSMEM1, PAICS, RAD50, ADIPOR2, ZSCAN20, KGD4, TEX11, SUN3, LRP10, TBCCD1, POLR3G, PBLD, CXCL6, MAGED4

Link: https://ncbi.nlm.nih.gov/gene/3211
